Organism: Dictyostelium discoideum
Source: Gene Ontology annotations
Aspect: cellular component
Evidence codes: IBA biological aspect of ancestor; IEA electronic annotation; ISS sequence or structural similarity

Genes annotated directly (2):
- ucr (Rieske iron-sulfur protein): part of, ISS; IBA
- uqcrh (ubiquinol-cytochrome-c reductase hinge protein): part of, IBA

Genes annotated directly: part of, IEA; IBA (4):
- uqcrq (cytochrome b-c1 complex subunit 8)
- cytB
- DDB_G0283669 (ubiquinol-cytochrome-c reductase subunit)
- uqcrb (cytochrome bd ubiquinol oxidase, 14 kDa subunit)

GO term: respiratory chain complex III
A protein complex that transfers electrons from ubiquinol to cytochrome c and translocates two protons across a membrane. The complex contains a core structure of three catalytic subunits: cytochrome b, the Rieske iron sulfur protein (ISP), and cytochrome c1, which are arranged in an integral membrane-bound dimeric complex; additional subunits are present, and vary among different species.
Identifier: GO:0045275
Synonyms: complex III; cytochrome bc(1) complex; cytochrome bc1 complex; ubiquinol-cytochrome c oxidoreductase complex; ubiquinol-cytochrome-c reductase complex
Parent terms: is a cytochrome complex; is a respiratory chain complex; is a transmembrane transporter complex; is a oxidoreductase complex
